GO term: positive regulation of pre-miRNA processing
Species: Homo sapiens
Database: Gene Ontology annotations
Description: Any process that activates or increases the frequency, rate or extent of pre-microRNA processing.
Identifier: GO:2000633
Synonyms: positive regulation of miRNA maturation; positive regulation of pre-microRNA processing
Parent terms: is a positive regulation of miRNA processing; is a regulation of pre-miRNA processing
Regulates: positively regulates pre-miRNA processing
Aspect: biological process
Evidence codes: IDA direct assay

Genes annotated directly (2):
- DGCR8 (DGCR8 microprocessor complex subunit): involved in, IDA PMID:15574589; IDA PMID:32926445
- TRUB1 (TruB pseudouridine synthase family member 1): involved in, IDA PMID:32926445
